negative regulation of P-type sodium:potassium-exchanging transporter activity (GO:1903407)
Mus musculus, miEAA, GO Annotations indirect mature

microRNAs (9):
mmu-miR-340-5p, mmu-miR-34b-5p, mmu-miR-466f-3p, mmu-miR-466q, mmu-miR-467f, mmu-miR-544-5p, mmu-miR-6365, mmu-miR-669c-3p, mmu-miR-7073-3p
